Curated Gene Ontology annotations of one organism
Evidence codes: IDA direct assay

symbiont entry into host cell via disruption of host cell glycocalyx (biological process, GO:0098996)
- k52_038 (Depolymerase 2, capsule K5-specific): involved in, IDA PMID:28676686

Organism: Klebsiella phage K5-2
